resistance to chemicals: decreased (linoleic acid)
Saccharomyces cerevisiae S288C, Saccharomyces Genome Database phenotype annotations

Parent terms: is a resistance to chemicals: decreased

Genes whose perturbation gives this phenotype (5):
- CAT5 (putative monooxygenase CAT5): null, classical genetics, reduced viability after treatment with linoleic acid for 4 hr PMID:9266513
- COQ2 (4-hydroxybenzoate octaprenyltransferase): null, classical genetics, reduced viability after treatment with linoleic acid for 4 hr PMID:9266513
- COQ3 (hexaprenyldihydroxybenzoate methyltransferase): null, classical genetics, reduced viability after treatment with linoleic acid for 4 hr PMID:9266513
- COQ5 (2-hexaprenyl-6-methoxy-1,4-benzoquinone methyltransferase): null, classical genetics, reduced viability after treatment with linoleic acid for 4 hr PMID:9266513
- COQ6 (putative N,N-dimethylaniline monooxygenase COQ6): null, classical genetics, reduced viability after treatment with linoleic acid for 4 hr PMID:9266513
